Organism: Homo sapiens
Source: DisGeNET, all sources
Class: Disease or Syndrome

Score 0.3 or more (2):
- SLC17A5 (solute carrier family 17 member 5)
- GNE (glucosamine (UDP-N-acetyl)-2-epimerase/N-acetylmannosamine kinase)

Score below 0.1, mostly text-mined (45):
- CEACAM5 (CEA cell adhesion molecule 5)
- MATN1 (matrilin 1)
- RENBP (renin binding protein)
- VEGFA (vascular endothelial growth factor A)
- APP (amyloid beta precursor protein)
- ATP7A (ATPase copper transporting alpha)
- CALB2 (calbindin 2)
- CASP3 (caspase 3)
- CD28 (CD28 molecule)
- CDKN2B (cyclin dependent kinase inhibitor 2B)
- CHIT1 (chitinase 1)
- DBH (dopamine beta-hydroxylase)
- DCC (DCC netrin 1 receptor)
- DCX (doublecortin)
- EPO (erythropoietin)
- ERBB2 (erb-b2 receptor tyrosine kinase 2)
- GH1 (growth hormone 1)
- HSP90AA1 (heat shock protein 90 alpha family class A member 1)
- IFNG (interferon gamma)
- IDO1 (indoleamine 2,3-dioxygenase 1)
- LEP (leptin)
- LSAMP (limbic system associated membrane protein)
- NPY (neuropeptide Y)
- PIK3CA (phosphatidylinositol-4,5-bisphosphate 3-kinase catalytic subunit alpha)
- PIK3CB (phosphatidylinositol-4,5-bisphosphate 3-kinase catalytic subunit beta)
- PIK3CD (phosphatidylinositol-4,5-bisphosphate 3-kinase catalytic subunit delta)
- PIK3CG (phosphatidylinositol-4,5-bisphosphate 3-kinase catalytic subunit gamma)
- KDM5A (lysine demethylase 5A)
- SGCB (sarcoglycan beta)
- TAF2 (TATA-box binding protein associated factor 2)
- TGFB1 (transforming growth factor beta 1)
- TNF (tumor necrosis factor)
- PCGF2 (polycomb group ring finger 2)
- ZBTB16 (zinc finger and BTB domain containing 16)
- PER2 (period circadian regulator 2)
- ADIPOQ (adiponectin, C1Q and collagen domain containing)
- DLL3 (delta like canonical Notch ligand 3)
- BACE1 (beta-secretase 1)
- LAMP3 (lysosome associated membrane protein 3)
- HPGDS (hematopoietic prostaglandin D synthase)
- CD274 (CD274 molecule)
- RETN (resistin)
- EFL1 (elongation factor like GTPase 1)
- ZFPM2-AS1 (ZFPM2 antisense RNA 1)
- LOC108281177

Disease: Sialic Acid Storage Disease, Finnish Type (disorder)
UMLS: C1096903
